SYNE1
Homo sapiens, Harmonizome dataset NURSA Protein-Protein Interactions

spectrin repeat containing, nuclear envelope 1. This gene encodes a spectrin repeat containing protein expressed in skeletal and smooth muscle, and peripheral blood lymphocytes, that localizes to the nuclear membrane. Mutations in this gene have been associated with autosomal recessive spinocerebellar ataxia 8, also referred to as autosomal recessive cerebellar ataxia type 1 or recessive ataxia of Beauce. Alternatively spliced transcript variants encoding different isoforms have been described. [provided by RefSeq, Jul 2008] (NCBI Entrez Gene Database, 23345)

Link: http://www.ncbi.nlm.nih.gov/gene/23345
Set type: interacting protein
Association: protein-protein associations by co-occurrence of proteins in complexes recovered using IP-MS
Measurement: protein complex by immuno-precipitation followed by mass spectrometry

Genes (14):
CPD, FLACC1, MYH14, PTBP2, ESCO2, CALM1, THEMIS, PLOD2, FNDC11, TRIM39, ARHGAP1, PPP3R1, PPP3CA, RCAN1
